# regulation of synaptic vesicle endocytosis

Organism: Gallus gallus
Source: Gene Ontology annotations
Aspect: biological process
Evidence codes: IBA biological aspect of ancestor; IEA electronic annotation

Any process that modulates the frequency, rate or extent of synaptic vesicle endocytosis.

Genes annotated directly (1):
- LRRK2 (leucine rich repeat kinase 2): involved in, IBA; IEA

Genes annotated directly: involved in, IEA (4):
PARK2 PARK7 RAC1 SYT11

Further genes annotated to more specific terms (2):
ABCA13, TOR1A

Identifier: GO:1900242
Parent terms: is a regulation of endocytosis; is a regulation of synaptic vesicle recycling
Regulates: regulates synaptic vesicle endocytosis
Child terms with annotated genes: positive regulation of synaptic vesicle endocytosis (2)
